Organism: Gallus gallus
Source: miEAA, miRBase Seed family mature

microRNAs (1):
- gga-miR-181b-1-3p

microRNA set: CACUGAA
